Cell type: Specialist antigen presenting cell, Undefined
Species: Mus musculus
Database: CellMarker 2.0
Tissue: Undefined
Condition: normal

Marker genes (46):
- Anpep (alanyl aminopeptidase, membrane): company (PMID )
- Bst2 (bone marrow stromal cell antigen 2): reported as CD317; company (PMID )
- Cd14 (CD14 antigen): company (PMID )
- Cd19 (CD19 antigen): company (PMID )
- Cd1d1 (CD1d1 antigen): company (PMID )
- Cd207 (CD207 antigen): company (PMID )
- Cd209a (CD209a antigen): reported as CD209; company (PMID )
- Cd24a (CD24a antigen): company (PMID )
- CD273: company (PMID )
- CD282: company (PMID )
- CD289: company (PMID )
- Cd33 (CD33 molecule): company (PMID )
- Cd34 (CD34 antigen): company (PMID )
- CD357: company (PMID )
- Cd38 (CD38 antigen): company (PMID )
- CD45RA: company (PMID )
- CD45RO: company (PMID )
- Cd68 (CD68 antigen): company (PMID )
- Cd80 (CD80 antigen): company (PMID )
- Cd84 (CD84 antigen): company (PMID )
- Cd86 (CD86 antigen): company (PMID )
- Clec4a4 (C-type lectin domain family 4, member a4): company (PMID )
- Cr2 (complement receptor 2): reported as CD35; company (PMID )
- Cx3cr1 (C-X3-C motif chemokine receptor 1): company (PMID )
- Entpd1 (ectonucleoside triphosphate diphosphohydrolase 1): company (PMID )
- Fcer1g (Fc receptor, IgE, high affinity I, gamma polypeptide): reported as CD23; company (PMID )
- Fcgr1 (Fc receptor, IgG, high affinity I): reported as CD64; company (PMID )
- Fcgr3 (Fc receptor, IgG, low affinity III): reported as CD16; company (PMID )
- Flt3 (FMS-like tyrosine kinase 3): company (PMID )
- Ifngr1 (interferon gamma receptor 1): reported as CD119; company (PMID )
- IL-1R-2: company (PMID )
- Il3ra (interleukin 3 receptor, alpha chain): reported as CD123; company (PMID )
- Il7r (interleukin 7 receptor): reported as CD127; company (PMID )
- Itgam (integrin alpha M): company (PMID )
- Itgax (integrin alpha X): company (PMID )
- Kit (Kit proto-oncogene receptor tyrosine kinase): reported as CD117; company (PMID )
- Ly6a (lymphocyte antigen 6 family member A): reported as Sca-1; company (PMID )
- Ly75 (lymphocyte antigen 75): reported as CD205; company (PMID )
- MHC class II: company (PMID )
- Mme (membrane metallo endopeptidase): reported as CD10; company (PMID )
- Mrc1 (mannose receptor, C type 1): reported as CD206; company (PMID )
- Ptprc (protein tyrosine phosphatase receptor type C): company (PMID )
- Siglece (sialic acid binding Ig-like lectin E): company (PMID )
- Thbd (thrombomodulin): reported as CD141; company (PMID )
- Thy1 (thymus cell antigen 1, theta): reported as CD90; company (PMID )
- Tlr7 (toll-like receptor 7): company (PMID )
